Organism: Homo sapiens
Source: Harmonizome dataset GeneRIF Biological Term Annotations
Set type: biological term
Association: gene-biological term associations from literature-supported statements describing functions of genes
Measurement: association by literature curation

Genes (37):
- ACP1 (acid phosphatase 1)
- AHCYL1 (adenosylhomocysteinase like 1)
- AKT1 (AKT serine/threonine kinase 1)
- CFTR (CF transmembrane conductance regulator)
- DNMT1 (DNA methyltransferase 1)
- DUSP23 (dual specificity phosphatase 23)
- EPM2A (EPM2A glucan phosphatase, laforin)
- FOXO3 (forkhead box O3)
- GAB1 (GRB2 associated binding protein 1)
- GSK3B (glycogen synthase kinase 3 beta)
- INSR (insulin receptor)
- MST1 (macrophage stimulating 1)
- MTM1 (myotubularin 1)
- PHLPP1 (PH domain and leucine rich repeat protein phosphatase 1)
- PHLPP2 (PH domain and leucine rich repeat protein phosphatase 2)
- PIK3CD (phosphatidylinositol-4,5-bisphosphate 3-kinase catalytic subunit delta)
- PLK1 (polo like kinase 1)
- PPA1 (inorganic pyrophosphatase 1)
- PPM1D (protein phosphatase, Mg2+/Mn2+ dependent 1D)
- PPP1CA (protein phosphatase 1 catalytic subunit alpha)
- PPP1CB (protein phosphatase 1 catalytic subunit beta)
- PPP2CA (protein phosphatase 2 catalytic subunit alpha)
- PPP3CB (protein phosphatase 3 catalytic subunit beta)
- PTPA (protein phosphatase 2 phosphatase activator)
- PTPN1 (protein tyrosine phosphatase non-receptor type 1)
- PTPN11 (protein tyrosine phosphatase non-receptor type 11)
- PTPN2 (protein tyrosine phosphatase non-receptor type 2)
- PTPN6 (protein tyrosine phosphatase non-receptor type 6)
- PTPRJ (protein tyrosine phosphatase receptor type J)
- RBL2 (RB transcriptional corepressor like 2)
- SLC4A4 (solute carrier family 4 member 4)
- SLC9A1 (solute carrier family 9 member A1)
- STK39 (serine/threonine kinase 39)
- TP53 (tumor protein p53)
- WNK1 (WNK lysine deficient protein kinase 1)
- WNT3A (Wnt family member 3A)
- YWHAQ (tyrosine 3-monooxygenase/tryptophan 5-monooxygenase activation protein theta)

Set: dephosphorylate
